DIPYRIDAMOLE
Homo sapiens, Probes & Drugs

Targets (82):
- ABCB1 (ATP binding cassette subfamily B member 1): cellular pActivity 4.62
- ABCB11 (ATP binding cassette subfamily B member 11): cellular pActivity 5.4
- ABCC4 (ATP binding cassette subfamily C member 4 (PEL blood group)): cellular pActivity 5.39
- ABCC5 (ATP binding cassette subfamily C member 5): cellular pActivity 4.52
- ABCG2 (ATP binding cassette subfamily G member 2 (JR blood group)): cellular pActivity 5.19
- ADA (adenosine deaminase): inhibitor
- ADORA3 (adenosine A3 receptor): biochemical pActivity 4.61
- ADRA1A (adrenoceptor alpha 1A): cellular pActivity 5.46
- ALDH1A1 (aldehyde dehydrogenase 1 family member A1): biochemical pActivity 4.62
- ALOX15 (arachidonate 15-lipoxygenase): biochemical pActivity 5.16
- APEX1 (apurinic/apyrimidinic endodeoxyribonuclease 1): biochemical pActivity 4.4
- ATM (ATM serine/threonine kinase): biochemical pActivity 4.5
- BLM (BLM RecQ like helicase): biochemical pActivity 4.7
- BRCA1 (BRCA1 DNA repair associated): biochemical pActivity 4.6
- CASP1 (caspase 1): biochemical pActivity 5.35
- CASP7 (caspase 7): biochemical pActivity 5.4
- CHRM2 (cholinergic receptor muscarinic 2): cellular pActivity 5.7
- CYP2C19 (cytochrome P450 family 2 subfamily C member 19): biochemical pActivity 5.9
- CYP2C9 (cytochrome P450 family 2 subfamily C member 9): biochemical pActivity 5.3
- CYP2D6 (cytochrome P450 family 2 subfamily D member 6 (gene/pseudogene)): biochemical pActivity 5.0
- CYP3A4 (cytochrome P450 family 3 subfamily A member 4): biochemical pActivity 5.0
- GAA (alpha glucosidase): biochemical pActivity 4.95
- GABRA1 (gamma-aminobutyric acid type A receptor subunit alpha1): biochemical pActivity 6.92
- GMNN (geminin DNA replication inhibitor): biochemical pActivity 4.9
- GNAI1 (G protein subunit alpha i1): biochemical pActivity 5.0
- HIF1A (hypoxia inducible factor 1 subunit alpha): biochemical pActivity 4.6
- HPGD (15-hydroxyprostaglandin dehydrogenase): biochemical pActivity 4.55
- HSD17B10 (hydroxysteroid 17-beta dehydrogenase 10): biochemical pActivity 4.75
- HSP90AA1 (heat shock protein 90 alpha family class A member 1): biochemical pActivity 4.68
- HSP90AB1 (heat shock protein 90 alpha family class B member 1): biochemical pActivity 4.68
- HTR2B (5-hydroxytryptamine receptor 2B): cellular pActivity 4.82
- IMPA1 (inositol monophosphatase 1): biochemical pActivity 4.75
- KDM4E (lysine demethylase 4E): biochemical pActivity 4.6
- KEAP1 (kelch like ECH associated protein 1): biochemical pActivity 5.39
- KMT2A (lysine methyltransferase 2A): biochemical pActivity 4.85
- LEF: biochemical pActivity 4.8
- LMNA (lamin A/C): biochemical pActivity 5.65
- MAPT (microtubule associated protein tau): biochemical pActivity 5.3
- MEN1 (menin 1): biochemical pActivity 4.85
- NFE2L2 (NFE2 like bZIP transcription factor 2): biochemical pActivity 5.39
- NFKB1 (nuclear factor kappa B subunit 1): biochemical pActivity 4.95
- NPSR1 (neuropeptide S receptor 1): biochemical pActivity 5.05
- ORM1 (orosomucoid 1): binding agent
- PDE10A (phosphodiesterase 10A): inhibitor; biochemical pActivity 6.0
- PDE11A (phosphodiesterase 11A): biochemical pActivity 6.4
- PDE1A (phosphodiesterase 1A): biochemical pActivity 4.35
- PDE1B (phosphodiesterase 1B): biochemical pActivity 4.35
- PDE1C (phosphodiesterase 1C): biochemical pActivity 4.35
- PDE2A (phosphodiesterase 2A): biochemical pActivity 5.44
- PDE3A (phosphodiesterase 3A): biochemical pActivity 4.37
- PDE3B (phosphodiesterase 3B): biochemical pActivity 4.37
- PDE4A (phosphodiesterase 4A): biochemical pActivity 5.24
- PDE4B (phosphodiesterase 4B): biochemical pActivity 5.92
- PDE4C (phosphodiesterase 4C): biochemical pActivity 5.92
- PDE4D (phosphodiesterase 4D): biochemical pActivity 5.45
- PDE5A (phosphodiesterase 5A): inhibitor; biochemical pActivity 6.26; cellular pActivity 5.55
- PDE6A (phosphodiesterase 6A): biochemical pActivity 6.9
- PDE6B (phosphodiesterase 6B): biochemical pActivity 6.9
- PDE6C (phosphodiesterase 6C): biochemical pActivity 6.9
- PDE6D (phosphodiesterase 6D): biochemical pActivity 6.9
- PDE6G (phosphodiesterase 6G): biochemical pActivity 6.9
- PDE6H (phosphodiesterase 6H): biochemical pActivity 6.9
- PDE7A (phosphodiesterase 7A): biochemical pActivity 6.22
- PDE7B (phosphodiesterase 7B): biochemical pActivity 6.22
- PDE8A (phosphodiesterase 8A): inhibitor; biochemical pActivity 5.1; cellular pActivity 5.4
- PDE8B (phosphodiesterase 8B): inhibitor; biochemical pActivity 4.3
- PMP22 (peripheral myelin protein 22): biochemical pActivity 4.37
- PRUNE1 (prune exopolyphosphatase 1): biochemical pActivity 6.11
- RCAN1 (regulator of calcineurin 1): inhibitor
- REP: biochemical pActivity 6.81
- RGS12 (regulator of G protein signaling 12): biochemical pActivity 5.0
- RORC (RAR related orphan receptor C): biochemical pActivity 5.85
- SLC22A1 (solute carrier family 22 member 1): cellular pActivity 4.09
- SLC22A2 (solute carrier family 22 member 2): cellular pActivity 5.58
- SLC29A1 (solute carrier family 29 member 1 (Augustine blood group)): inhibitor; biochemical pActivity 8.8; cellular pActivity 8.06; drug target
- SLC29A4 (solute carrier family 29 member 4): inhibitor; biochemical pActivity 5.9
- SLC47A1 (solute carrier family 47 member 1): cellular pActivity 4.58
- SLC47A2 (solute carrier family 47 member 2): cellular pActivity 4.13
- THPO (thrombopoietin): biochemical pActivity 5.0
- THRB (thyroid hormone receptor beta): biochemical pActivity 4.47
- TSHR (thyroid stimulating hormone receptor): biochemical pActivity 4.5
- USP2 (ubiquitin specific peptidase 2): biochemical pActivity 4.89
